Transcription factor: ZNF770 (zinc finger protein 770)
Species: Homo sapiens
Database: TransmiR v3, ChIP-seq

Level 1: binding at a predicted promoter (173):
hsa-mir-6512 hsa-mir-338 hsa-mir-1250 hsa-mir-6757 hsa-mir-15a hsa-mir-6506 hsa-mir-5787 hsa-mir-22 hsa-mir-339 hsa-mir-6835 hsa-mir-6738 hsa-mir-4659b hsa-mir-1302-5 hsa-mir-1843 hsa-mir-4779 hsa-mir-4309 hsa-mir-1284 hsa-mir-5587 hsa-mir-6741 hsa-mir-7973-1 hsa-mir-1288 hsa-mir-5695 hsa-mir-181c hsa-mir-4999 hsa-mir-5696
hsa-mir-548c hsa-mir-3180-5 hsa-mir-3650 hsa-mir-6080 hsa-mir-548bc hsa-mir-139 hsa-mir-548v hsa-mir-3199-2 hsa-mir-6088 hsa-mir-215 hsa-mir-3613 hsa-mir-27b hsa-mir-27a hsa-mir-151a hsa-mir-3183 hsa-mir-8085 hsa-mir-6753 hsa-mir-4322 hsa-mir-3975 hsa-mir-7106 hsa-mir-3185 hsa-mir-582 hsa-mir-4680 hsa-mir-760 hsa-mir-1238
hsa-mir-150 hsa-mir-526a-2 hsa-mir-1538 hsa-mir-335 hsa-mir-191 hsa-mir-3145 hsa-mir-4444-1 hsa-mir-9-1 hsa-mir-6722 hsa-mir-6880 hsa-mir-4429 hsa-mir-4505 hsa-mir-143 hsa-mir-194-1 hsa-mir-4441 hsa-mir-7161 hsa-mir-5692b hsa-mir-7-3 hsa-mir-24-1 hsa-mir-3157 hsa-mir-4714 hsa-mir-4793 hsa-mir-516b-2 hsa-mir-145 hsa-mir-6886
hsa-mir-1291 hsa-mir-3622b hsa-mir-4758 hsa-mir-621 hsa-mir-181d hsa-mir-3136 hsa-mir-4498 hsa-mir-761 hsa-mir-6861 hsa-mir-4690 hsa-mir-4691 hsa-mir-4513 hsa-mir-5093 hsa-let-7d hsa-mir-661 hsa-mir-6777 hsa-mir-3176 hsa-mir-6859-2 hsa-mir-6784 hsa-mir-3159 hsa-mir-1225 hsa-mir-23a hsa-mir-1302-10 hsa-mir-1908 hsa-mir-6823
hsa-mir-21 hsa-let-7a-1 hsa-mir-148a hsa-mir-5692c-2 hsa-mir-1227 hsa-mir-3199-1 hsa-mir-1289-1 hsa-mir-6803 hsa-mir-12127 hsa-mir-6081 hsa-mir-1229 hsa-mir-4534 hsa-mir-6513 hsa-mir-6789 hsa-mir-3132 hsa-mir-6729 hsa-mir-210 hsa-mir-345 hsa-mir-33b hsa-mir-4761 hsa-mir-11401 hsa-mir-6820 hsa-mir-3197 hsa-mir-1301 hsa-mir-6772
hsa-mir-5690 hsa-mir-4315-2 hsa-mir-425 hsa-mir-657 hsa-mir-6879 hsa-mir-4728 hsa-mir-6867 hsa-mir-6775 hsa-mir-320b-1 hsa-mir-24-2 hsa-mir-4771-2 hsa-mir-4696 hsa-mir-7113 hsa-mir-1285-2 hsa-mir-3680-2 hsa-mir-1199 hsa-mir-4440 hsa-mir-16-1 hsa-mir-4516 hsa-mir-12136 hsa-mir-6872 hsa-mir-12114 hsa-mir-2467 hsa-mir-548ak hsa-mir-548f-3
hsa-mir-6511b-1 hsa-mir-589 hsa-mir-4640 hsa-mir-4317 hsa-mir-6804 hsa-mir-3662 hsa-mir-4740 hsa-mir-6883 hsa-mir-10400 hsa-mir-23b hsa-mir-3190 hsa-let-7f-1 hsa-mir-4488 hsa-mir-4755 hsa-mir-4315-1 hsa-mir-1302-3 hsa-mir-4706 hsa-mir-885 hsa-mir-1909 hsa-mir-6802 hsa-mir-6791 hsa-mir-1181 hsa-mir-4515

Level 2: binding at a promoter supported by high-throughput data (77):
hsa-mir-374b, hsa-mir-8077, hsa-mir-4326, hsa-mir-658, hsa-mir-3909, hsa-mir-4503, hsa-mir-1292, hsa-mir-765, hsa-mir-6125, hsa-let-7e, hsa-mir-3137, hsa-mir-3133, hsa-mir-578, hsa-mir-2276, hsa-mir-6875, hsa-mir-4671, hsa-mir-624, hsa-mir-4744, hsa-mir-147b, hsa-mir-5010, hsa-mir-6766, hsa-mir-1303, hsa-mir-3916, hsa-mir-1825, hsa-mir-4721,
hsa-mir-1539, hsa-mir-374a, hsa-mir-762, hsa-mir-1296, hsa-mir-548aw, hsa-mir-499a, hsa-mir-4506, hsa-mir-99b, hsa-mir-6070, hsa-mir-3163, hsa-mir-3179-1, hsa-mir-4300, hsa-mir-4782, hsa-mir-561, hsa-mir-3121, hsa-mir-6816, hsa-mir-3202-1, hsa-mir-545, hsa-mir-548at, hsa-mir-6839, hsa-mir-3936, hsa-mir-2278, hsa-mir-558, hsa-mir-30b, hsa-mir-659,
hsa-mir-3680-1, hsa-mir-940, hsa-mir-421, hsa-mir-8086, hsa-mir-4707, hsa-mir-378j, hsa-mir-30d, hsa-mir-6882, hsa-mir-6758, hsa-mir-3177, hsa-mir-125a, hsa-mir-5000, hsa-mir-5001, hsa-mir-6866, hsa-mir-4448, hsa-mir-3150a, hsa-mir-3179-4, hsa-mir-1343, hsa-mir-4727, hsa-mir-4511, hsa-mir-562, hsa-mir-6800, hsa-mir-5584, hsa-mir-3677, hsa-mir-6859-3,
hsa-mir-4485, hsa-mir-1226
